# protein localization to cell division site involved in mitotic actomyosin contractile ring assembly

Organism: Saccharomyces cerevisiae S288C
Source: Gene Ontology annotations
Aspect: biological process
Evidence codes: IGI genetic interaction; IMP mutant phenotype

Any protein localization to cell division site that is involved in mitotic actomyosin contractile ring assembly.

Genes annotated directly (1):
- MLC1 (Mlc1p): involved in, IGI with IQG1 (has input IQG1) PMID:10873803; IMP (has input IQG1) PMID:10873803; IMP (has input IQG1) PMID:11082046

Identifier: GO:1903476
Synonyms: protein localisation to cell division site involved in mitotic actomyosin contractile ring assembly; protein localization to cell division site involved in actomyosin contractile ring assembly involved in cytokinesis after mitosis; protein localization to cell division site involved in contractile ring assembly involved in mitotic cytokinesis
Parent terms: is a protein localization to cell division site; part of mitotic actomyosin contractile ring assembly
